Organism: Homo sapiens
Source: Enrichr library Jensen DISEASES
Set type: genes associated with a disease
Resource: http://diseases.jensenlab.org/

Genes (12):
ATP13A2, KCTD7, MFSD8, DNAJC5, PPT1, CLN5, CLN3, CLN6, CTSD, CTSF, CLN8, TPP1

Gene set: Neuronal ceroid lipofuscinosis
